# nuclear polyadenylation-dependent snoRNA catabolic process

Organism: Gallus gallus
Source: Gene Ontology annotations
Aspect: biological process
Evidence codes: IBA biological aspect of ancestor

The chemical reactions and pathways occurring in the nucleus and resulting in the breakdown of a small nucleolar RNA (snoRNA) molecule, initiated by the enzymatic addition of a sequence of adenylyl residues (polyadenylation) at the 3' end the target snoRNA.

Genes annotated directly (2):
- EXOSC10 (exosome component 10): involved in, IBA
- ZCCHC7 (zinc finger CCHC-type containing 7): involved in, IBA

Identifier: GO:0071036
Parent terms: is a sno(s)RNA catabolic process; is a nuclear RNA surveillance
